Organism: Homo sapiens
Source: Harmonizome dataset HPO Gene-Disease Associations
Set type: phenotype
Association: gene-phenotype associations by mapping disease genes to disease phenotypes
Measurement: association by data aggregation

Genes (407):
A2ML1, ABCA1, ABCB11, ABCB4, ABCC2, ABCD3, ABCG5, ABCG8, ABHD5, ACADM, ACADVL, ACOX1, ADA, ADA2, ADAMTSL2, AGA, AGGF1, AGL, AGPAT2, AKR1D1, AKT1, ALDH7A1, ALDOA, ALDOB, ALG1,
ALG13, ALMS1, AMACR, ANK1, AP3B1, APOA1, APOC2, APOE, ARSB, ARVCF, ASAH1, ASL, ASS1, ATM, ATP7B, ATP8B1, ATPAF2, ATRX, AUH, BCL11A, BCL2, BCL6, BMPR1A, BOLA3, BPGM,
BRAF, BSCL2, BTD, C4A, CA2, CALR, CARD11, CASP10, CASP8, CASR, CAV1, CAVIN1, CBS, CC2D2A, CCBE1, CCND1, CD19, CD27, CD40LG, CD81, CD96, CDAN1, CDIN1, CDKN1C, CFTR,
CHD7, CIDEC, CLCN7, CLDN1, COA5, COG4, COG6, COMT, COX10, COX14, COX20, COX4I2, COX6B1, CPOX, CPT1A, CPT2, CR2, CSF3R, CTC1, CTNS, CTSA, CTSK, CYBA, CYBB, CYP7B1,
DCLRE1C, DCTN4, DGUOK, DHCR24, DHFR, DIS3L2, DKC1, DLD, DNASE1L3, DOLK, DPM1, EARS2, EIF2AK3, EPCAM, ERCC6, ERCC8, ETFA, ETFB, ETFDH, EWSR1, F5, FAH, FAM111A, FAS, FASLG,
FASTKD2, FAT4, FBN1, FBP1, FERMT3, FGA, FGFR2, FMO3, FOS, FUCA1, G6PC1, G6PC3, GAA, GALE, GALNS, GALT, GATA1, GATA2, GBA1, GBE1, GCDH, GFI1B, GFM1, GLB1, GNE,
GNMT, GNPTAB, GNS, GP1BA, GP1BB, GPC3, GPC4, GPD1, GPI, GUCY2D, GUSB, H19, HADHA, HBA1, HBA2, HBB, HBG1, HBG2, HEXB, HFE, HGSNAT, HIRA, HJV, HK1, HLA-B,
HLA-DRB1, HMGCL, HMOX1, HPGD, HSD17B4, HSD3B7, ICOS, IDS, IDUA, IFIH1, IFT122, IFT140, IFT172, IGHV4-34, IL10, IL12RB2, IL1RN, IL23R, IL2RA, IL2RG, IL6, IL7R, INPP5E, INPPL1, ITCH,
ITK, JAK2, JAM3, KAT6B, KCNQ1OT1, KLF1, KRAS, KRT16, KRT17, KRT6A, KRT6B, LBR, LCAT, LIG4, LIPA, LMNA, LPIN2, LPL, LRBA, LRP5, LRRFIP2, LYST, LYZ, MAN2B1, MCM4,
MECP2, MEFV, MIF, MKS1, MLH1, MLH3, MMAA, MMAB, MMUT, MOGS, MPC1, MPI, MPL, MPV17, MRPL3, MS4A1, MSH2, MSH6, MVK, MYD88, NAGA, NAGLU, NBEAL2, NCF1, NCF2,
NCF4, NEU1, NFKB2, NHP2, NLRP3, NOD2, NOP10, NOTCH1, NOTCH2, NPC1, NPC2, NPHP3, NRAS, NSD1, OCLN, OTC, PC, PCCA, PCCB, PDGFB, PDGFRA, PDGFRB, PEPD, PET100, PEX1,
PEX10, PEX11B, PEX12, PEX13, PEX14, PEX16, PEX19, PEX2, PEX26, PEX3, PEX5, PEX6, PEX7, PHKA2, PHKB, PHKG2, PHYH, PIEZO1, PIGA, PIGM, PIK3CA, PIK3CD, PKHD1, PKLR, PMM2,
PMS1, PMS2, PNP, PNPLA2, POLD1, POLG, PRF1, PRKCD, PRKCSH, PSAP, PSMB8, PTEN, PTPN11, PTPRC, PYGL, RAB27A, RAF1, RAG1, RAG2, RBCK1, RBM8A, RFT1, RHBDF2, RIT1, RMND1,
RMRP, RNASEH2A, RNASEH2C, RPGRIP1L, RTEL1, SBDS, SC5D, SCARB2, SEC23B, SEC63, SERPINA1, SGSH, SH2B3, SH2D1A, SKIC2, SKIC3, SLC17A5, SLC20A2, SLC22A5, SLC25A1, SLC25A15, SLC25A19, SLC25A20, SLC29A3, SLC30A10,
SLC37A4, SLC39A4, SLC4A1, SLC7A7, SLCO2A1, SMPD1, SNX10, SOS1, SOX10, STAT4, STEAP3, STX11, STX1A, STXBP2, SUMF1, TACO1, TALDO1, TBX1, TBXAS1, TCIRG1, TERC, TERT, TET2, TGFB1, TGFBR2,
THPO, TINF2, TLR4, TMEM165, TMEM67, TMEM70, TNFRSF13B, TNFRSF13C, TNFRSF1A, TNFSF11, TNFSF12, TP53, TPI1, TREX1, TRIM37, TRMU, TSFM, TUFM, UFD1, UMPS, UNC13D, UROS, USB1, VIPAS39, VPS13A,
VPS33B, VPS45, WRAP53, WT1, XIAP, YARS2, ZAP70

Gene set: visceromegaly
Abnormal increased size of the viscera of the abdomen. (Human Phenotype Ontology, HP_0003271)
Link: http://compbio.charite.de/hpoweb/showterm?id=HP:0003271
